Gene list: mmu-miR-206-3p
Species: Mus musculus
Database: Enrichr library miRTarBase 2017
Set type: experimentally supported targets of a microRNA
Resource: http://mirtarbase.mbc.nctu.edu.tw/

Genes (34):
- Adarb1 (adenosine deaminase, RNA-specific, B1)
- Bdnf (brain derived neurotrophic factor)
- Clcn3 (chloride channel, voltage-sensitive 3)
- Cpeb1 (cytoplasmic polyadenylation element binding protein 1)
- Eif4e3 (eukaryotic translation initiation factor 4E member 3)
- Fn1 (fibronectin 1)
- Fstl1 (follistatin-like 1)
- Fzd7 (frizzled class receptor 7)
- Gja1 (gap junction protein, alpha 1)
- Hacd3 (3-hydroxyacyl-CoA dehydratase 3)
- Hdac4 (histone deacetylase 4)
- Hhip (Hedgehog-interacting protein)
- Id1 (inhibitor of DNA binding 1, HLH protein)
- Id2 (inhibitor of DNA binding 2)
- Igsf5 (immunoglobulin superfamily, member 5)
- Map4k3 (mitogen-activated protein kinase kinase kinase kinase 3)
- Meox2 (mesenchyme homeobox 2)
- Mmd (monocyte to macrophage differentiation-associated)
- Nfat5 (nuclear factor of activated T cells 5)
- Notch3 (notch 3)
- Id3 (inhibitor of DNA binding 3)
- Pax3 (paired box 3)
- Pax7 (paired box 7)
- Pdcd10 (programmed cell death 10)
- Pim1 (Pim1, proto-oncogene, serine/threonine kinase)
- Pola1 (polymerase (DNA directed), alpha 1)
- Rarb (retinoic acid receptor, beta)
- Rnf170 (ring finger protein 170)
- Sh3bgrl (SH3-binding domain glutamic acid-rich protein like)
- Smarcb1 (SWI/SNF related BAF chromatin remodeling complex subunit B1)
- Smarcd2 (SWI/SNF related BAF chromatin remodeling complex subunit D2)
- Spry1 (sprouty RTK signaling antagonist 1)
- Timp3 (tissue inhibitor of metalloproteinase 3)
- Utrn (utrophin)
